Organism: Candida albicans SC5314
Source: Gene Ontology annotations
Aspect: molecular function
Evidence codes: IEA electronic annotation

Genes annotated directly (3):
- CAALFM_C504260WA (uncharacterized protein): enables, IEA
- RBT7 (Rbt7p): enables, IEA
- RNY11: enables, IEA

GO term: ribonuclease T2 activity
Catalysis of the reaction: a ribonucleotidyl-ribonucleotide-RNA + H2O = a 3'-end 3'-phospho-ribonucleotide-RNA + a 5'-end dephospho-ribonucleoside-RNA + H+. This reaction is a two-stage endonucleolytic cleavage to nucleoside 3'-phosphates and 3'-phosphooligonucleotides with 2',3'-cyclic phosphate intermediates.
Identifier: GO:0033897
Synonyms: acid ribonuclease activity; acid RNase activity; base-non-specific ribonuclease activity; Escherichia coli ribonuclease I' ribonuclease PP2 activity; non-base specific ribonuclease activity; nonbase-specific RNase activity
Parent terms: is a RNA endonuclease activity; is a phosphorus-oxygen lyase activity
